regulation of integrin activation (GO:0033623)
Mus musculus, miEAA, GO Annotations indirect mature

microRNAs (13):
mmu-miR-1187, mmu-miR-1198-5p, mmu-miR-297a-5p, mmu-miR-297b-5p, mmu-miR-297c-5p, mmu-miR-466a-5p, mmu-miR-466d-5p, mmu-miR-466e-5p, mmu-miR-466i-5p, mmu-miR-466k, mmu-miR-466l-5p, mmu-miR-466p-5p, mmu-miR-511-3p
